ERBB2 (erb-b2 receptor tyrosine kinase 2)
Homo sapiens, KEA3, PhosD.All library

Content: substrates predicted by PhosD

Predicted substrates (165):
ABL1, ABL2, AKT1, AKT2, ALCAM, ARHGAP1, ARRB1, ARRB2, ATR, AURKA, AURKB, BIRC6, BLK, BMX, BUB1, BUB3, CD8A, CDK1, CDK2, CDK5, CDK7, CEACAM1, CHAF1B, CHN1, CNTN2,
CRLF3, CSK, CSNK1A1, CSNK2A1, DOCK4, DOCK6, DOCK8, EEF2K, EGFR, EIF2AK2, EPHA2, ERBB2, ERBB3, ERBB4, FER, FES, FGR, FN1, FRK, FYN, GRK2, HCFC1, HCK, HLA-A, ICAM1,
IGF1R, IGFBP3, IL3RA, IL6ST, IQGAP1, IQGAP3, ITGB4, ITK, JAK1, JAK2, JAK3, LATS1, LINGO1, LRIG1, LRP1, LRRK1, LYN, MAP2K1, MAP2K2, MAP2K3, MAP2K4, MAP3K12, MAP3K14, MAP3K3, MAP4K1,
MAPK1, MAPK14, MAPK8, MAPK9, MARK4, MAST1, MATK, MET, MLKL, MST1R, MTOR, NBEAL2, NCAM1, NRG1, NTRK2, OSMR, OXSR1, PAK1, PAK6, PAN2, PBK, PDGFRA, PDGFRB, PIK3C2A, PIK3C2B,
PIK3CB, PIK3R1, PIK3R2, PIM1, PKMYT1, PLAA, PLK1, PLXNA1, PLXNB1, PPP2R2A, PRKAA1, PRKACA, PRKCA, PRKCB, PRKCD, PRKCE, PRKCZ, PRKD1, PRKDC, PTK2, PTK2B, PTK6, PTPRB, PTPRF, PTPRG,
PTPRJ, PTPRK, PTPRO, PTPRS, PTPRZ1, RACGAP1, RACK1, RAF1, RASA1, RELB, RET, RIOK1, RIOK2, RIPK1, ROR1, ROS1, RPS6KA3, RPS6KB1, RYK, SEC13, SEMA4A, SEMA4D, SRC, SRPK1, STK26,
STRAP, SYK, TBK1, TEC, TGFBR2, TLE1, TNC, TNK2, TXK, VCAM1, VRK1, WDR26, WEE1, YES1, ZAP70
